# negative regulation of glycogen metabolic process

Organism: Homo sapiens
Source: Harmonizome dataset GO Biological Process Annotations 2015
Set type: biological process

Any process that stops, prevents, or reduces the frequency, rate or extent of the chemical reactions and pathways involving glycogen. (Gene Ontology, GO_0070874)

Genes (10):
- GRB10 (growth factor receptor bound protein 10)
- INS (insulin)
- GSK3A (glycogen synthase kinase 3 alpha)
- INPP5K (inositol polyphosphate-5-phosphatase K)
- GFPT1 (glutamine--fructose-6-phosphate transaminase 1)
- PASK (PAS domain containing serine/threonine kinase)
- GSK3B (glycogen synthase kinase 3 beta)
- SELENOS (selenoprotein S)
- ADRA1B (adrenoceptor alpha 1B)
- ENPP1 (ectonucleotide pyrophosphatase/phosphodiesterase 1)

Link: http://amigo.geneontology.org/amigo/term/GO:0070874
